# GO0045647 negative regulation of erythrocyte differentiation

Organism: Homo sapiens
Source: miEAA, miRWalk GO mature

microRNAs (26):
hsa-miR-196a-5p, hsa-miR-130b-3p, hsa-miR-223-3p, hsa-miR-93-3p, hsa-miR-125b-5p, hsa-miR-19b-3p, hsa-miR-324-3p, hsa-miR-135b-5p, hsa-miR-222-3p, hsa-miR-484, hsa-miR-124-3p, hsa-miR-31-5p, hsa-miR-372-3p, hsa-miR-19a-3p, hsa-miR-155-5p, hsa-miR-92a-3p, hsa-miR-125a-5p, hsa-miR-335-5p, hsa-miR-374b-5p, hsa-miR-130a-3p, hsa-miR-340-5p, hsa-miR-183-5p, hsa-miR-1229-3p, hsa-miR-98-5p, hsa-miR-302d-3p,
hsa-miR-23b-3p
